MASA syndrome
Caenorhabditis elegans, Alliance of Genome Resources disease annotations

A hereditary spastic paraplegia that is characterized by hydrocephalus, spasticity of the lower limbs, adducted thumbs, aphasia, seizures, agenesis of the corpus callosum and intellectual disability in the mild to moderate range.

Identifier: DOID:0060246
Synonyms: adducted thumb with mental retardation; clasped thumb and mental retardation; congenital clasped thumb with mental retardation; Crash syndrome; Gareis-Mason syndrome; hereditary spastic paraplegia 1
Parent terms: is a X-linked recessive disease; is a intellectual disability; is a syndrome; is a hereditary spastic paraplegia
Evidence codes: IEA electronic annotation; IGI genetic interaction; IMP mutant phenotype

Associated genes (3):
- gtl-2 (LSDAT_euk domain-containing protein): implicated, IGI PMID:25488979
- lad-2 (Ig-like domain-containing protein;Neuroglian): implicated, IMP (tm3056) PMID:18195110; IMP (hd31) PMID:18195110; IMP (tm3040) PMID:18195110 | implicated via orthology, IEA based on L1CAM (Hsa), L1cam (Mmu), Nrg (Dme)
- sax-7 (Fibronectin type-III domain-containing protein;Neuroglian): implicated, IGI PMID:25488979 | implicated via orthology, IEA based on Nrg (Dme)
